GO term: BRCA1-BARD1 complex
Species: Rattus norvegicus
Database: Gene Ontology annotations
Description: A heterodimeric complex comprising BRCA1 and BARD1, which possesses ubiquitin ligase activity and is involved in genome maintenance, possibly by functioning in surveillance for DNA damage.
Identifier: GO:0031436
Parent terms: is a nuclear ubiquitin ligase complex
Aspect: cellular component
Evidence codes: IBA biological aspect of ancestor; ISO sequence orthology; ISS sequence or structural similarity

Genes annotated directly (2):
- Bard1 (BRCA1 associated RING domain 1): part of, ISS; IBA; ISO
- Brca1 (BRCA1, DNA repair associated): part of, ISS; IBA; ISO
